Brody myopathy
Xenopus tropicalis, Alliance of Genome Resources disease annotations

A neuromuscular disease is characterized by difficulty relaxing muscles and muscle stiffness following exercise or other strenuous activity and is located in skeletal muscles.

Identifier: DOID:0050692
Synonyms: autosomal recessive Brody myopathy; Brody disease
Parent terms: is a atrophic muscular disease
Evidence codes: IEA electronic annotation

Associated genes (3):
- atp2a1 (ATPase, Ca++ transporting, cardiac muscle, fast twitch 1): implicated via orthology, IEA based on ATP2A1 (Hsa), SERCA (Dme), atp2a1 (Dre)
- atp2a2 (ATPase, Ca++ transporting, cardiac muscle, slow twitch 2): implicated via orthology, IEA based on SERCA (Dme)
- atp2a3 (ATPase sarcoplasmic/endoplasmic reticulum Ca2+ transporting 3): implicated via orthology, IEA based on SERCA (Dme)
